# positive regulation of angiogenesis (GO:0045766)

Organism: Homo sapiens
Source: miEAA, GO Annotations indirect mature

microRNAs (1547):
hsa-let-7a-2-3p, hsa-let-7a-3p, hsa-let-7a-5p, hsa-let-7b-3p, hsa-let-7b-5p, hsa-let-7c-3p, hsa-let-7c-5p, hsa-let-7d-5p, hsa-let-7e-5p, hsa-let-7f-1-3p, hsa-let-7f-2-3p, hsa-let-7f-5p, hsa-let-7g-3p, hsa-let-7g-5p, hsa-let-7i-5p, hsa-miR-1-3p, hsa-miR-1-5p, hsa-miR-100-3p, hsa-miR-100-5p, hsa-miR-101-3p, hsa-miR-101-5p, hsa-miR-103a-2-5p, hsa-miR-103a-3p, hsa-miR-106a-3p, hsa-miR-106a-5p,
hsa-miR-106b-3p, hsa-miR-106b-5p, hsa-miR-107, hsa-miR-10a-3p, hsa-miR-10a-5p, hsa-miR-10b-3p, hsa-miR-10b-5p, hsa-miR-1179, hsa-miR-1180-3p, hsa-miR-1183, hsa-miR-1185-1-3p, hsa-miR-1185-2-3p, hsa-miR-1185-5p, hsa-miR-1193, hsa-miR-1200, hsa-miR-1202, hsa-miR-1205, hsa-miR-1206, hsa-miR-1207-5p, hsa-miR-1208, hsa-miR-122-3p, hsa-miR-122-5p, hsa-miR-1224-3p, hsa-miR-1224-5p, hsa-miR-1226-5p,
hsa-miR-1227-3p, hsa-miR-1228-3p, hsa-miR-1229-3p, hsa-miR-1231, hsa-miR-1234-3p, hsa-miR-1236-3p, hsa-miR-1237-3p, hsa-miR-124-3p, hsa-miR-1244, hsa-miR-1245a, hsa-miR-1245b-3p, hsa-miR-1247-3p, hsa-miR-1248, hsa-miR-1249-5p, hsa-miR-1250-3p, hsa-miR-1252-3p, hsa-miR-1253, hsa-miR-1255a, hsa-miR-1255b-5p, hsa-miR-125a-3p, hsa-miR-125a-5p, hsa-miR-125b-5p, hsa-miR-126-3p, hsa-miR-126-5p, hsa-miR-1260b,
hsa-miR-1261, hsa-miR-1262, hsa-miR-1264, hsa-miR-1266-3p, hsa-miR-1268a, hsa-miR-1268b, hsa-miR-127-3p, hsa-miR-127-5p, hsa-miR-1270, hsa-miR-1271-3p, hsa-miR-1271-5p, hsa-miR-1273h-5p, hsa-miR-1275, hsa-miR-1276, hsa-miR-1277-5p, hsa-miR-1279, hsa-miR-128-3p, hsa-miR-1281, hsa-miR-1284, hsa-miR-1285-3p, hsa-miR-1286, hsa-miR-129-5p, hsa-miR-1290, hsa-miR-1291, hsa-miR-1293,
hsa-miR-1294, hsa-miR-1295b-5p, hsa-miR-1296-3p, hsa-miR-1297, hsa-miR-1298-3p, hsa-miR-1298-5p, hsa-miR-1299, hsa-miR-1302, hsa-miR-1304-3p, hsa-miR-1304-5p, hsa-miR-1305, hsa-miR-1307-3p, hsa-miR-130a-3p, hsa-miR-130b-3p, hsa-miR-130b-5p, hsa-miR-132-3p, hsa-miR-1321, hsa-miR-1322, hsa-miR-133a-3p, hsa-miR-133b, hsa-miR-134-3p, hsa-miR-134-5p, hsa-miR-1343-3p, hsa-miR-1343-5p, hsa-miR-135a-5p,
hsa-miR-135b-3p, hsa-miR-135b-5p, hsa-miR-136-5p, hsa-miR-137-3p, hsa-miR-138-1-3p, hsa-miR-138-5p, hsa-miR-139-3p, hsa-miR-140-3p, hsa-miR-140-5p, hsa-miR-141-3p, hsa-miR-141-5p, hsa-miR-142-3p, hsa-miR-142-5p, hsa-miR-143-3p, hsa-miR-144-3p, hsa-miR-144-5p, hsa-miR-145-3p, hsa-miR-145-5p, hsa-miR-1468-3p, hsa-miR-146a-5p, hsa-miR-1470, hsa-miR-147a, hsa-miR-148a-3p, hsa-miR-148a-5p, hsa-miR-148b-3p,
hsa-miR-148b-5p, hsa-miR-149-3p, hsa-miR-149-5p, hsa-miR-150-5p, hsa-miR-151a-3p, hsa-miR-152-3p, hsa-miR-152-5p, hsa-miR-153-3p, hsa-miR-153-5p, hsa-miR-1537-5p, hsa-miR-154-3p, hsa-miR-154-5p, hsa-miR-155-3p, hsa-miR-155-5p, hsa-miR-15a-3p, hsa-miR-15a-5p, hsa-miR-15b-5p, hsa-miR-16-1-3p, hsa-miR-16-2-3p, hsa-miR-16-5p, hsa-miR-17-3p, hsa-miR-17-5p, hsa-miR-181a-2-3p, hsa-miR-181a-5p, hsa-miR-181b-2-3p,
hsa-miR-181b-3p, hsa-miR-181b-5p, hsa-miR-181c-3p, hsa-miR-181c-5p, hsa-miR-181d-5p, hsa-miR-182-5p, hsa-miR-1825, hsa-miR-1827, hsa-miR-183-3p, hsa-miR-183-5p, hsa-miR-184, hsa-miR-185-3p, hsa-miR-185-5p, hsa-miR-186-3p, hsa-miR-186-5p, hsa-miR-187-5p, hsa-miR-188-3p, hsa-miR-188-5p, hsa-miR-18a-3p, hsa-miR-18a-5p, hsa-miR-18b-5p, hsa-miR-1908-5p, hsa-miR-1909-3p, hsa-miR-190a-3p, hsa-miR-191-5p,
hsa-miR-1910-3p, hsa-miR-1910-5p, hsa-miR-1911-5p, hsa-miR-1912-3p, hsa-miR-1913, hsa-miR-1914-3p, hsa-miR-1915-3p, hsa-miR-1915-5p, hsa-miR-192-5p, hsa-miR-193b-3p, hsa-miR-194-5p, hsa-miR-195-3p, hsa-miR-195-5p, hsa-miR-196a-3p, hsa-miR-196a-5p, hsa-miR-196b-5p, hsa-miR-197-3p, hsa-miR-1976, hsa-miR-198, hsa-miR-199a-3p, hsa-miR-199a-5p, hsa-miR-199b-3p, hsa-miR-199b-5p, hsa-miR-19a-3p, hsa-miR-19a-5p,
hsa-miR-19b-1-5p, hsa-miR-19b-2-5p, hsa-miR-19b-3p, hsa-miR-200a-3p, hsa-miR-200b-3p, hsa-miR-200c-3p, hsa-miR-200c-5p, hsa-miR-202-3p, hsa-miR-202-5p, hsa-miR-203a-3p, hsa-miR-203b-3p, hsa-miR-204-3p, hsa-miR-204-5p, hsa-miR-205-3p, hsa-miR-205-5p, hsa-miR-2052, hsa-miR-2053, hsa-miR-2054, hsa-miR-206, hsa-miR-208a-3p, hsa-miR-208a-5p, hsa-miR-208b-5p, hsa-miR-20a-5p, hsa-miR-20b-5p, hsa-miR-21-5p,
hsa-miR-210-3p, hsa-miR-211-3p, hsa-miR-211-5p, hsa-miR-2110, hsa-miR-2114-5p, hsa-miR-2115-3p, hsa-miR-2115-5p, hsa-miR-2117, hsa-miR-212-3p, hsa-miR-214-3p, hsa-miR-214-5p, hsa-miR-215-5p, hsa-miR-216a-3p, hsa-miR-216a-5p, hsa-miR-216b-3p, hsa-miR-217-5p, hsa-miR-218-5p, hsa-miR-219a-5p, hsa-miR-219b-3p, hsa-miR-22-3p, hsa-miR-221-3p, hsa-miR-221-5p, hsa-miR-222-3p, hsa-miR-222-5p, hsa-miR-223-3p,
hsa-miR-223-5p, hsa-miR-224-5p, hsa-miR-2276-3p, hsa-miR-2276-5p, hsa-miR-2277-3p, hsa-miR-2278, hsa-miR-2355-5p, hsa-miR-2392, hsa-miR-23a-3p, hsa-miR-23a-5p, hsa-miR-23b-3p, hsa-miR-23b-5p, hsa-miR-24-3p, hsa-miR-2467-3p, hsa-miR-2467-5p, hsa-miR-25-3p, hsa-miR-25-5p, hsa-miR-2681-5p, hsa-miR-2682-5p, hsa-miR-26a-5p, hsa-miR-26b-3p, hsa-miR-26b-5p, hsa-miR-27a-3p, hsa-miR-27a-5p, hsa-miR-27b-3p,
hsa-miR-27b-5p, hsa-miR-296-3p, hsa-miR-296-5p, hsa-miR-297, hsa-miR-298, hsa-miR-299-3p, hsa-miR-299-5p, hsa-miR-29a-3p, hsa-miR-29b-1-5p, hsa-miR-29b-3p, hsa-miR-29c-3p, hsa-miR-300, hsa-miR-301a-3p, hsa-miR-301a-5p, hsa-miR-301b-3p, hsa-miR-302a-3p, hsa-miR-302a-5p, hsa-miR-302b-3p, hsa-miR-302b-5p, hsa-miR-302c-3p, hsa-miR-302c-5p, hsa-miR-302d-3p, hsa-miR-302d-5p, hsa-miR-302e, hsa-miR-302f,
hsa-miR-3065-5p, hsa-miR-3074-3p, hsa-miR-3074-5p, hsa-miR-30a-3p, hsa-miR-30a-5p, hsa-miR-30b-3p, hsa-miR-30b-5p, hsa-miR-30c-1-3p, hsa-miR-30c-2-3p, hsa-miR-30c-5p, hsa-miR-30d-3p, hsa-miR-30d-5p, hsa-miR-30e-3p, hsa-miR-30e-5p, hsa-miR-31-3p, hsa-miR-31-5p, hsa-miR-3118, hsa-miR-3119, hsa-miR-3120-3p, hsa-miR-3120-5p, hsa-miR-3121-3p, hsa-miR-3121-5p, hsa-miR-3122, hsa-miR-3126-5p, hsa-miR-3127-3p,
hsa-miR-3128, hsa-miR-3129-5p, hsa-miR-3133, hsa-miR-3134, hsa-miR-3135b, hsa-miR-3136-5p, hsa-miR-3140-5p, hsa-miR-3143, hsa-miR-3144-5p, hsa-miR-3145-5p, hsa-miR-3148, hsa-miR-3149, hsa-miR-3150a-3p, hsa-miR-3150b-3p, hsa-miR-3153, hsa-miR-3156-5p, hsa-miR-3158-5p, hsa-miR-3160-3p, hsa-miR-3160-5p, hsa-miR-3163, hsa-miR-3165, hsa-miR-3167, hsa-miR-3173-3p, hsa-miR-3175, hsa-miR-3178,
hsa-miR-3180, hsa-miR-3180-3p, hsa-miR-3180-5p, hsa-miR-3183, hsa-miR-3184-5p, hsa-miR-3185, hsa-miR-3187-3p, hsa-miR-3187-5p, hsa-miR-3188, hsa-miR-3189-5p, hsa-miR-3190-3p, hsa-miR-3190-5p, hsa-miR-3191-5p, hsa-miR-3192-5p, hsa-miR-3194-5p, hsa-miR-3196, hsa-miR-3197, hsa-miR-3199, hsa-miR-32-5p, hsa-miR-3200-5p, hsa-miR-3202, hsa-miR-320a-3p, hsa-miR-320c, hsa-miR-324-3p, hsa-miR-324-5p,
hsa-miR-326, hsa-miR-329-3p, hsa-miR-329-5p, hsa-miR-330-3p, hsa-miR-330-5p, hsa-miR-331-3p, hsa-miR-331-5p, hsa-miR-335-3p, hsa-miR-335-5p, hsa-miR-337-3p, hsa-miR-338-3p, hsa-miR-33a-3p, hsa-miR-33a-5p, hsa-miR-33b-3p, hsa-miR-33b-5p, hsa-miR-340-3p, hsa-miR-340-5p, hsa-miR-342-3p, hsa-miR-342-5p, hsa-miR-345-3p, hsa-miR-345-5p, hsa-miR-346, hsa-miR-34a-3p, hsa-miR-34a-5p, hsa-miR-34b-3p,
hsa-miR-34b-5p, hsa-miR-34c-3p, hsa-miR-3529-3p, hsa-miR-3605-5p, hsa-miR-3606-3p, hsa-miR-3609, hsa-miR-361-3p, hsa-miR-361-5p, hsa-miR-3612, hsa-miR-3613-3p, hsa-miR-3614-3p, hsa-miR-3614-5p, hsa-miR-3616-3p, hsa-miR-3616-5p, hsa-miR-3619-3p, hsa-miR-3619-5p, hsa-miR-362-3p, hsa-miR-3620-3p, hsa-miR-3622a-3p, hsa-miR-3622b-3p, hsa-miR-3622b-5p, hsa-miR-363-3p, hsa-miR-363-5p, hsa-miR-3646, hsa-miR-3649,
hsa-miR-3650, hsa-miR-3652, hsa-miR-3654, hsa-miR-3655, hsa-miR-3658, hsa-miR-365a-5p, hsa-miR-365b-5p, hsa-miR-3660, hsa-miR-3661, hsa-miR-3662, hsa-miR-3663-5p, hsa-miR-3664-3p, hsa-miR-3664-5p, hsa-miR-3665, hsa-miR-3666, hsa-miR-3667-3p, hsa-miR-3668, hsa-miR-367-3p, hsa-miR-3671, hsa-miR-3672, hsa-miR-3674, hsa-miR-3675-3p, hsa-miR-3675-5p, hsa-miR-3678-3p, hsa-miR-3679-3p,
hsa-miR-3679-5p, hsa-miR-3680-3p, hsa-miR-3681-3p, hsa-miR-3681-5p, hsa-miR-3685, hsa-miR-3686, hsa-miR-3688-3p, hsa-miR-3689a-3p, hsa-miR-3689b-3p, hsa-miR-3689c, hsa-miR-3689d, hsa-miR-369-3p, hsa-miR-3690, hsa-miR-3691-3p, hsa-miR-3691-5p, hsa-miR-3692-3p, hsa-miR-370-3p, hsa-miR-3714, hsa-miR-371a-3p, hsa-miR-371a-5p, hsa-miR-371b-3p, hsa-miR-371b-5p, hsa-miR-372-3p, hsa-miR-372-5p, hsa-miR-373-3p,
hsa-miR-373-5p, hsa-miR-374a-3p, hsa-miR-374a-5p, hsa-miR-374b-3p, hsa-miR-374b-5p, hsa-miR-375-3p, hsa-miR-376a-3p, hsa-miR-376b-3p, hsa-miR-376b-5p, hsa-miR-376c-3p, hsa-miR-376c-5p, hsa-miR-377-3p, hsa-miR-377-5p, hsa-miR-378a-3p, hsa-miR-378a-5p, hsa-miR-378b, hsa-miR-378c, hsa-miR-378d, hsa-miR-378e, hsa-miR-378f, hsa-miR-378h, hsa-miR-378i, hsa-miR-379-3p, hsa-miR-380-3p, hsa-miR-381-3p,
hsa-miR-382-3p, hsa-miR-383-3p, hsa-miR-383-5p, hsa-miR-384, hsa-miR-3908, hsa-miR-3910, hsa-miR-3913-5p, hsa-miR-3915, hsa-miR-3918, hsa-miR-3919, hsa-miR-3921, hsa-miR-3922-5p, hsa-miR-3924, hsa-miR-3925-3p, hsa-miR-3926, hsa-miR-3927-3p, hsa-miR-3928-3p, hsa-miR-3929, hsa-miR-3934-5p, hsa-miR-3935, hsa-miR-3939, hsa-miR-3940-5p, hsa-miR-3941, hsa-miR-3942-3p, hsa-miR-3942-5p,
hsa-miR-3943, hsa-miR-3944-5p, hsa-miR-3960, hsa-miR-3972, hsa-miR-3975, hsa-miR-3976, hsa-miR-3977, hsa-miR-3978, hsa-miR-409-3p, hsa-miR-410-3p, hsa-miR-411-3p, hsa-miR-411-5p, hsa-miR-412-3p, hsa-miR-421, hsa-miR-422a, hsa-miR-423-3p, hsa-miR-423-5p, hsa-miR-424-5p, hsa-miR-425-3p, hsa-miR-4252, hsa-miR-4254, hsa-miR-4256, hsa-miR-4257, hsa-miR-4261, hsa-miR-4262,
hsa-miR-4263, hsa-miR-4265, hsa-miR-4267, hsa-miR-4268, hsa-miR-4270, hsa-miR-4271, hsa-miR-4273, hsa-miR-4276, hsa-miR-4279, hsa-miR-4282, hsa-miR-4284, hsa-miR-4286, hsa-miR-4287, hsa-miR-4288, hsa-miR-4289, hsa-miR-429, hsa-miR-4290, hsa-miR-4291, hsa-miR-4292, hsa-miR-4293, hsa-miR-4295, hsa-miR-4296, hsa-miR-4297, hsa-miR-4298, hsa-miR-4302,
hsa-miR-4306, hsa-miR-4307, hsa-miR-4308, hsa-miR-4310, hsa-miR-4312, hsa-miR-4313, hsa-miR-4314, hsa-miR-4316, hsa-miR-4322, hsa-miR-4323, hsa-miR-4324, hsa-miR-4325, hsa-miR-4328, hsa-miR-433-3p, hsa-miR-4418, hsa-miR-4420, hsa-miR-4422, hsa-miR-4423-5p, hsa-miR-4426, hsa-miR-4427, hsa-miR-4428, hsa-miR-4430, hsa-miR-4432, hsa-miR-4433a-3p, hsa-miR-4433b-5p,
hsa-miR-4434, hsa-miR-4435, hsa-miR-4436b-3p, hsa-miR-4436b-5p, hsa-miR-4438, hsa-miR-4439, hsa-miR-4441, hsa-miR-4443, hsa-miR-4445-5p, hsa-miR-4446-3p, hsa-miR-4446-5p, hsa-miR-4448, hsa-miR-4450, hsa-miR-4452, hsa-miR-4453, hsa-miR-4455, hsa-miR-4458, hsa-miR-4463, hsa-miR-4464, hsa-miR-4465, hsa-miR-4467, hsa-miR-4469, hsa-miR-4470, hsa-miR-4473, hsa-miR-4474-5p,
hsa-miR-4476, hsa-miR-4477a, hsa-miR-4478, hsa-miR-4483, hsa-miR-4484, hsa-miR-4485-5p, hsa-miR-4486, hsa-miR-4487, hsa-miR-4492, hsa-miR-4493, hsa-miR-4495, hsa-miR-4497, hsa-miR-4498, hsa-miR-4499, hsa-miR-449a, hsa-miR-449b-5p, hsa-miR-449c-5p, hsa-miR-4500, hsa-miR-4501, hsa-miR-4504, hsa-miR-4505, hsa-miR-4507, hsa-miR-4508, hsa-miR-4509, hsa-miR-450a-1-3p,
hsa-miR-450b-3p, hsa-miR-450b-5p, hsa-miR-4510, hsa-miR-4512, hsa-miR-4513, hsa-miR-4514, hsa-miR-4516, hsa-miR-451b, hsa-miR-452-3p, hsa-miR-452-5p, hsa-miR-4520-2-3p, hsa-miR-4520-3p, hsa-miR-4521, hsa-miR-4522, hsa-miR-4524a-3p, hsa-miR-4524a-5p, hsa-miR-4524b-5p, hsa-miR-4525, hsa-miR-4526, hsa-miR-4527, hsa-miR-4528, hsa-miR-4529-3p, hsa-miR-4530, hsa-miR-4531, hsa-miR-4533,
hsa-miR-4534, hsa-miR-4537, hsa-miR-4538, hsa-miR-454-3p, hsa-miR-455-3p, hsa-miR-455-5p, hsa-miR-4632-5p, hsa-miR-4635, hsa-miR-4637, hsa-miR-4638-5p, hsa-miR-4639-5p, hsa-miR-4643, hsa-miR-4644, hsa-miR-4645-3p, hsa-miR-4645-5p, hsa-miR-4646-3p, hsa-miR-4646-5p, hsa-miR-4647, hsa-miR-4649-3p, hsa-miR-4649-5p, hsa-miR-4651, hsa-miR-4653-5p, hsa-miR-4655-5p, hsa-miR-4659a-3p, hsa-miR-4659b-3p,
hsa-miR-466, hsa-miR-4662a-5p, hsa-miR-4662b, hsa-miR-4664-5p, hsa-miR-4665-5p, hsa-miR-4666a-3p, hsa-miR-4666a-5p, hsa-miR-4666b, hsa-miR-4667-3p, hsa-miR-4667-5p, hsa-miR-4668-3p, hsa-miR-4668-5p, hsa-miR-4670-3p, hsa-miR-4670-5p, hsa-miR-4671-3p, hsa-miR-4672, hsa-miR-4673, hsa-miR-4675, hsa-miR-4676-3p, hsa-miR-4676-5p, hsa-miR-4677-3p, hsa-miR-4678, hsa-miR-4680-3p, hsa-miR-4680-5p, hsa-miR-4682,
hsa-miR-4683, hsa-miR-4684-3p, hsa-miR-4684-5p, hsa-miR-4685-3p, hsa-miR-4689, hsa-miR-4690-3p, hsa-miR-4691-5p, hsa-miR-4692, hsa-miR-4693-3p, hsa-miR-4695-3p, hsa-miR-4695-5p, hsa-miR-4697-3p, hsa-miR-4698, hsa-miR-4699-3p, hsa-miR-4699-5p, hsa-miR-4700-3p, hsa-miR-4700-5p, hsa-miR-4701-3p, hsa-miR-4701-5p, hsa-miR-4703-5p, hsa-miR-4704-3p, hsa-miR-4706, hsa-miR-4708-3p, hsa-miR-4709-3p, hsa-miR-4709-5p,
hsa-miR-4711-3p, hsa-miR-4714-3p, hsa-miR-4714-5p, hsa-miR-4715-3p, hsa-miR-4716-3p, hsa-miR-4717-3p, hsa-miR-4718, hsa-miR-4719, hsa-miR-4720-3p, hsa-miR-4720-5p, hsa-miR-4721, hsa-miR-4722-3p, hsa-miR-4722-5p, hsa-miR-4723-3p, hsa-miR-4723-5p, hsa-miR-4725-3p, hsa-miR-4725-5p, hsa-miR-4726-3p, hsa-miR-4727-3p, hsa-miR-4728-5p, hsa-miR-4729, hsa-miR-4731-5p, hsa-miR-4735-3p, hsa-miR-4735-5p, hsa-miR-4736,
hsa-miR-4738-3p, hsa-miR-4739, hsa-miR-4740-3p, hsa-miR-4741, hsa-miR-4742-3p, hsa-miR-4742-5p, hsa-miR-4744, hsa-miR-4747-5p, hsa-miR-4748, hsa-miR-4749-3p, hsa-miR-4749-5p, hsa-miR-4752, hsa-miR-4753-3p, hsa-miR-4753-5p, hsa-miR-4755-3p, hsa-miR-4755-5p, hsa-miR-4756-3p, hsa-miR-4756-5p, hsa-miR-4761-5p, hsa-miR-4762-3p, hsa-miR-4762-5p, hsa-miR-4763-3p, hsa-miR-4766-3p, hsa-miR-4768-3p, hsa-miR-4768-5p,
hsa-miR-4772-3p, hsa-miR-4772-5p, hsa-miR-4773, hsa-miR-4775, hsa-miR-4776-3p, hsa-miR-4776-5p, hsa-miR-4778-3p, hsa-miR-4782-3p, hsa-miR-4784, hsa-miR-4785, hsa-miR-4786-3p, hsa-miR-4786-5p, hsa-miR-4787-5p, hsa-miR-4789-3p, hsa-miR-4789-5p, hsa-miR-4790-3p, hsa-miR-4793-3p, hsa-miR-4794, hsa-miR-4795-3p, hsa-miR-4795-5p, hsa-miR-4796-3p, hsa-miR-4797-5p, hsa-miR-4799-3p, hsa-miR-4799-5p, hsa-miR-4800-3p,
hsa-miR-4802-3p, hsa-miR-4803, hsa-miR-4804-3p, hsa-miR-483-3p, hsa-miR-484, hsa-miR-485-5p, hsa-miR-486-3p, hsa-miR-486-5p, hsa-miR-487a-3p, hsa-miR-487b-3p, hsa-miR-488-5p, hsa-miR-489-5p, hsa-miR-490-3p, hsa-miR-490-5p, hsa-miR-491-3p, hsa-miR-491-5p, hsa-miR-493-5p, hsa-miR-494-3p, hsa-miR-495-3p, hsa-miR-496, hsa-miR-497-3p, hsa-miR-497-5p, hsa-miR-498-5p, hsa-miR-4999-5p, hsa-miR-499a-3p,
hsa-miR-499a-5p, hsa-miR-499b-3p, hsa-miR-5001-3p, hsa-miR-5001-5p, hsa-miR-5002-3p, hsa-miR-5002-5p, hsa-miR-5003-3p, hsa-miR-5003-5p, hsa-miR-5004-3p, hsa-miR-5004-5p, hsa-miR-5006-3p, hsa-miR-5006-5p, hsa-miR-5007-5p, hsa-miR-5008-5p, hsa-miR-500a-3p, hsa-miR-500b-3p, hsa-miR-501-3p, hsa-miR-5010-3p, hsa-miR-5010-5p, hsa-miR-5011-3p, hsa-miR-5011-5p, hsa-miR-502-3p, hsa-miR-503-5p, hsa-miR-504-3p, hsa-miR-504-5p,
hsa-miR-505-3p, hsa-miR-505-5p, hsa-miR-506-3p, hsa-miR-506-5p, hsa-miR-507, hsa-miR-508-3p, hsa-miR-508-5p, hsa-miR-5088-3p, hsa-miR-5089-3p, hsa-miR-5089-5p, hsa-miR-509-3-5p, hsa-miR-509-5p, hsa-miR-5090, hsa-miR-5094, hsa-miR-510-3p, hsa-miR-511-3p, hsa-miR-511-5p, hsa-miR-512-3p, hsa-miR-513a-3p, hsa-miR-513a-5p, hsa-miR-513b-5p, hsa-miR-513c-3p, hsa-miR-515-3p, hsa-miR-515-5p, hsa-miR-516a-3p,
hsa-miR-516b-3p, hsa-miR-516b-5p, hsa-miR-5186, hsa-miR-5187-3p, hsa-miR-5187-5p, hsa-miR-5189-3p, hsa-miR-5189-5p, hsa-miR-518a-5p, hsa-miR-518c-5p, hsa-miR-5190, hsa-miR-5191, hsa-miR-5193, hsa-miR-5194, hsa-miR-5195-3p, hsa-miR-5196-3p, hsa-miR-5196-5p, hsa-miR-5197-3p, hsa-miR-519a-3p, hsa-miR-519b-3p, hsa-miR-519c-3p, hsa-miR-519d-3p, hsa-miR-519d-5p, hsa-miR-519e-3p, hsa-miR-519e-5p, hsa-miR-520a-3p,
hsa-miR-520a-5p, hsa-miR-520b-3p, hsa-miR-520c-3p, hsa-miR-520d-3p, hsa-miR-520d-5p, hsa-miR-520e-3p, hsa-miR-520f-5p, hsa-miR-520g-3p, hsa-miR-520h, hsa-miR-524-5p, hsa-miR-525-5p, hsa-miR-526b-3p, hsa-miR-526b-5p, hsa-miR-527, hsa-miR-539-5p, hsa-miR-541-3p, hsa-miR-542-3p, hsa-miR-542-5p, hsa-miR-543, hsa-miR-544a, hsa-miR-544b, hsa-miR-545-3p, hsa-miR-545-5p, hsa-miR-548a-5p, hsa-miR-548aa,
hsa-miR-548ab, hsa-miR-548ac, hsa-miR-548ad-5p, hsa-miR-548ae-3p, hsa-miR-548ae-5p, hsa-miR-548ah-3p, hsa-miR-548ah-5p, hsa-miR-548aj-3p, hsa-miR-548aj-5p, hsa-miR-548ak, hsa-miR-548am-3p, hsa-miR-548am-5p, hsa-miR-548an, hsa-miR-548ao-5p, hsa-miR-548ap-3p, hsa-miR-548ap-5p, hsa-miR-548aq-3p, hsa-miR-548aq-5p, hsa-miR-548ar-3p, hsa-miR-548ar-5p, hsa-miR-548as-3p, hsa-miR-548as-5p, hsa-miR-548at-3p, hsa-miR-548at-5p, hsa-miR-548au-5p,
hsa-miR-548av-5p, hsa-miR-548aw, hsa-miR-548ax, hsa-miR-548ay-3p, hsa-miR-548ay-5p, hsa-miR-548az-5p, hsa-miR-548b-5p, hsa-miR-548bb-3p, hsa-miR-548bb-5p, hsa-miR-548c-3p, hsa-miR-548c-5p, hsa-miR-548d-3p, hsa-miR-548d-5p, hsa-miR-548e-5p, hsa-miR-548f-5p, hsa-miR-548g-3p, hsa-miR-548g-5p, hsa-miR-548h-3p, hsa-miR-548h-5p, hsa-miR-548i, hsa-miR-548j-3p, hsa-miR-548j-5p, hsa-miR-548k, hsa-miR-548l, hsa-miR-548m,
hsa-miR-548n, hsa-miR-548o-3p, hsa-miR-548o-5p, hsa-miR-548p, hsa-miR-548q, hsa-miR-548s, hsa-miR-548t-3p, hsa-miR-548t-5p, hsa-miR-548v, hsa-miR-548w, hsa-miR-548x-3p, hsa-miR-548x-5p, hsa-miR-548y, hsa-miR-548z, hsa-miR-549a-3p, hsa-miR-550a-3-5p, hsa-miR-550a-5p, hsa-miR-550b-2-5p, hsa-miR-551b-5p, hsa-miR-552-3p, hsa-miR-552-5p, hsa-miR-557, hsa-miR-558, hsa-miR-5580-3p, hsa-miR-5581-3p,
hsa-miR-5581-5p, hsa-miR-5582-5p, hsa-miR-5585-5p, hsa-miR-5586-3p, hsa-miR-5586-5p, hsa-miR-5587-5p, hsa-miR-5588-5p, hsa-miR-5589-3p, hsa-miR-5589-5p, hsa-miR-559, hsa-miR-5590-3p, hsa-miR-5590-5p, hsa-miR-561-3p, hsa-miR-562, hsa-miR-564, hsa-miR-567, hsa-miR-568, hsa-miR-5680, hsa-miR-5681b, hsa-miR-5682, hsa-miR-5683, hsa-miR-5685, hsa-miR-5688, hsa-miR-5689, hsa-miR-5692a,
hsa-miR-5692b, hsa-miR-5692c, hsa-miR-5693, hsa-miR-5694, hsa-miR-5695, hsa-miR-5697, hsa-miR-5698, hsa-miR-570-3p, hsa-miR-5700, hsa-miR-5701, hsa-miR-5702, hsa-miR-5703, hsa-miR-573, hsa-miR-574-5p, hsa-miR-575, hsa-miR-576-3p, hsa-miR-576-5p, hsa-miR-577, hsa-miR-578, hsa-miR-5787, hsa-miR-579-3p, hsa-miR-580-3p, hsa-miR-580-5p, hsa-miR-581, hsa-miR-582-5p,
hsa-miR-583, hsa-miR-584-3p, hsa-miR-585-3p, hsa-miR-586, hsa-miR-587, hsa-miR-588, hsa-miR-589-3p, hsa-miR-590-3p, hsa-miR-590-5p, hsa-miR-591, hsa-miR-595, hsa-miR-598-5p, hsa-miR-600, hsa-miR-602, hsa-miR-603, hsa-miR-605-3p, hsa-miR-605-5p, hsa-miR-6068, hsa-miR-6069, hsa-miR-607, hsa-miR-6074, hsa-miR-6076, hsa-miR-6077, hsa-miR-6079, hsa-miR-608,
hsa-miR-6080, hsa-miR-6081, hsa-miR-6083, hsa-miR-6086, hsa-miR-6089, hsa-miR-612, hsa-miR-6124, hsa-miR-6125, hsa-miR-6126, hsa-miR-6127, hsa-miR-6128, hsa-miR-6129, hsa-miR-6130, hsa-miR-6131, hsa-miR-6132, hsa-miR-6133, hsa-miR-6134, hsa-miR-615-3p, hsa-miR-616-5p, hsa-miR-6165, hsa-miR-618, hsa-miR-619-5p, hsa-miR-620, hsa-miR-623, hsa-miR-624-3p,
hsa-miR-625-3p, hsa-miR-625-5p, hsa-miR-627-3p, hsa-miR-627-5p, hsa-miR-629-3p, hsa-miR-630, hsa-miR-631, hsa-miR-632, hsa-miR-633, hsa-miR-635, hsa-miR-640, hsa-miR-642a-5p, hsa-miR-643, hsa-miR-644a, hsa-miR-646, hsa-miR-647, hsa-miR-648, hsa-miR-6499-3p, hsa-miR-650, hsa-miR-6501-3p, hsa-miR-6501-5p, hsa-miR-6502-3p, hsa-miR-6503-5p, hsa-miR-6504-3p, hsa-miR-6505-5p,
hsa-miR-6506-5p, hsa-miR-6507-5p, hsa-miR-6509-3p, hsa-miR-6509-5p, hsa-miR-651-3p, hsa-miR-6510-3p, hsa-miR-6511a-3p, hsa-miR-6511a-5p, hsa-miR-6511b-3p, hsa-miR-6511b-5p, hsa-miR-6512-3p, hsa-miR-6512-5p, hsa-miR-6513-3p, hsa-miR-6513-5p, hsa-miR-6514-3p, hsa-miR-6515-3p, hsa-miR-6516-3p, hsa-miR-6516-5p, hsa-miR-652-3p, hsa-miR-652-5p, hsa-miR-653-5p, hsa-miR-654-3p, hsa-miR-654-5p, hsa-miR-655-5p, hsa-miR-656-3p,
hsa-miR-656-5p, hsa-miR-657, hsa-miR-658, hsa-miR-659-3p, hsa-miR-660-3p, hsa-miR-661, hsa-miR-663a, hsa-miR-664a-5p, hsa-miR-664b-3p, hsa-miR-665, hsa-miR-670-3p, hsa-miR-670-5p, hsa-miR-671-5p, hsa-miR-6716-5p, hsa-miR-6717-5p, hsa-miR-6719-3p, hsa-miR-6720-5p, hsa-miR-6721-5p, hsa-miR-6722-3p, hsa-miR-6722-5p, hsa-miR-6727-3p, hsa-miR-6728-3p, hsa-miR-6728-5p, hsa-miR-6729-5p, hsa-miR-6730-3p,
hsa-miR-6731-5p, hsa-miR-6733-3p, hsa-miR-6733-5p, hsa-miR-6734-3p, hsa-miR-6734-5p, hsa-miR-6735-5p, hsa-miR-6736-3p, hsa-miR-6736-5p, hsa-miR-6737-5p, hsa-miR-6738-5p, hsa-miR-6739-3p, hsa-miR-6739-5p, hsa-miR-6740-3p, hsa-miR-6741-3p, hsa-miR-6742-3p, hsa-miR-6742-5p, hsa-miR-6743-3p, hsa-miR-6744-5p, hsa-miR-6745, hsa-miR-6746-5p, hsa-miR-6747-3p, hsa-miR-6747-5p, hsa-miR-6748-5p, hsa-miR-6749-3p, hsa-miR-675-3p,
hsa-miR-675-5p, hsa-miR-6750-5p, hsa-miR-6751-5p, hsa-miR-6752-3p, hsa-miR-6752-5p, hsa-miR-6754-3p, hsa-miR-6754-5p, hsa-miR-6755-3p, hsa-miR-6755-5p, hsa-miR-6756-3p, hsa-miR-6756-5p, hsa-miR-6757-3p, hsa-miR-6758-3p, hsa-miR-6758-5p, hsa-miR-6759-3p, hsa-miR-6759-5p, hsa-miR-6760-3p, hsa-miR-6760-5p, hsa-miR-6761-5p, hsa-miR-6762-5p, hsa-miR-6763-5p, hsa-miR-6764-3p, hsa-miR-6764-5p, hsa-miR-6765-3p, hsa-miR-6765-5p,
hsa-miR-6766-3p, hsa-miR-6766-5p, hsa-miR-6768-3p, hsa-miR-6768-5p, hsa-miR-6769a-5p, hsa-miR-6769b-3p, hsa-miR-6769b-5p, hsa-miR-6770-5p, hsa-miR-6771-3p, hsa-miR-6771-5p, hsa-miR-6774-5p, hsa-miR-6775-3p, hsa-miR-6775-5p, hsa-miR-6776-5p, hsa-miR-6777-3p, hsa-miR-6777-5p, hsa-miR-6778-3p, hsa-miR-6779-5p, hsa-miR-6780a-3p, hsa-miR-6780a-5p, hsa-miR-6780b-5p, hsa-miR-6781-5p, hsa-miR-6782-3p, hsa-miR-6783-3p, hsa-miR-6783-5p,
hsa-miR-6784-3p, hsa-miR-6784-5p, hsa-miR-6785-5p, hsa-miR-6787-3p, hsa-miR-6787-5p, hsa-miR-6788-5p, hsa-miR-6790-3p, hsa-miR-6791-3p, hsa-miR-6791-5p, hsa-miR-6792-3p, hsa-miR-6792-5p, hsa-miR-6793-3p, hsa-miR-6793-5p, hsa-miR-6794-5p, hsa-miR-6795-5p, hsa-miR-6796-3p, hsa-miR-6797-3p, hsa-miR-6797-5p, hsa-miR-6799-5p, hsa-miR-6801-3p, hsa-miR-6801-5p, hsa-miR-6803-5p, hsa-miR-6804-5p, hsa-miR-6806-5p, hsa-miR-6807-3p,
hsa-miR-6807-5p, hsa-miR-6808-5p, hsa-miR-6809-3p, hsa-miR-6810-3p, hsa-miR-6811-3p, hsa-miR-6811-5p, hsa-miR-6812-5p, hsa-miR-6815-3p, hsa-miR-6815-5p, hsa-miR-6816-5p, hsa-miR-6817-3p, hsa-miR-6819-3p, hsa-miR-6819-5p, hsa-miR-6820-5p, hsa-miR-6821-3p, hsa-miR-6821-5p, hsa-miR-6822-5p, hsa-miR-6824-3p, hsa-miR-6825-5p, hsa-miR-6826-3p, hsa-miR-6827-3p, hsa-miR-6827-5p, hsa-miR-6828-5p, hsa-miR-6829-3p, hsa-miR-6830-3p,
hsa-miR-6831-5p, hsa-miR-6832-3p, hsa-miR-6833-3p, hsa-miR-6833-5p, hsa-miR-6834-5p, hsa-miR-6835-3p, hsa-miR-6836-3p, hsa-miR-6836-5p, hsa-miR-6837-3p, hsa-miR-6838-5p, hsa-miR-6840-3p, hsa-miR-6841-3p, hsa-miR-6842-3p, hsa-miR-6842-5p, hsa-miR-6844, hsa-miR-6845-3p, hsa-miR-6845-5p, hsa-miR-6847-3p, hsa-miR-6847-5p, hsa-miR-6849-3p, hsa-miR-6849-5p, hsa-miR-6850-3p, hsa-miR-6851-5p, hsa-miR-6852-5p, hsa-miR-6853-3p,
hsa-miR-6853-5p, hsa-miR-6855-3p, hsa-miR-6856-3p, hsa-miR-6856-5p, hsa-miR-6857-3p, hsa-miR-6857-5p, hsa-miR-6858-3p, hsa-miR-6858-5p, hsa-miR-6859-3p, hsa-miR-6860, hsa-miR-6861-5p, hsa-miR-6862-3p, hsa-miR-6864-3p, hsa-miR-6865-3p, hsa-miR-6865-5p, hsa-miR-6866-3p, hsa-miR-6867-3p, hsa-miR-6867-5p, hsa-miR-6868-3p, hsa-miR-6869-5p, hsa-miR-6870-3p, hsa-miR-6870-5p, hsa-miR-6871-3p, hsa-miR-6871-5p, hsa-miR-6872-3p,
hsa-miR-6873-3p, hsa-miR-6873-5p, hsa-miR-6874-3p, hsa-miR-6875-3p, hsa-miR-6875-5p, hsa-miR-6876-5p, hsa-miR-6877-3p, hsa-miR-6878-5p, hsa-miR-6879-5p, hsa-miR-6880-5p, hsa-miR-6881-3p, hsa-miR-6882-5p, hsa-miR-6883-5p, hsa-miR-6884-3p, hsa-miR-6884-5p, hsa-miR-6885-3p, hsa-miR-6887-5p, hsa-miR-6888-3p, hsa-miR-6888-5p, hsa-miR-6889-5p, hsa-miR-6890-3p, hsa-miR-6891-5p, hsa-miR-6892-3p, hsa-miR-6893-5p, hsa-miR-6894-5p,
hsa-miR-6895-5p, hsa-miR-7-1-3p, hsa-miR-7-2-3p, hsa-miR-7-5p, hsa-miR-708-3p, hsa-miR-7106-5p, hsa-miR-7107-5p, hsa-miR-7109-3p, hsa-miR-7109-5p, hsa-miR-711, hsa-miR-7110-3p, hsa-miR-7110-5p, hsa-miR-7111-3p, hsa-miR-7111-5p, hsa-miR-7113-3p, hsa-miR-7114-5p, hsa-miR-7151-3p, hsa-miR-7152-5p, hsa-miR-7153-3p, hsa-miR-7154-3p, hsa-miR-7154-5p, hsa-miR-7156-3p, hsa-miR-7156-5p, hsa-miR-7157-5p, hsa-miR-7158-3p,
hsa-miR-7159-5p, hsa-miR-7160-3p, hsa-miR-7160-5p, hsa-miR-7162-3p, hsa-miR-7162-5p, hsa-miR-718, hsa-miR-744-3p, hsa-miR-744-5p, hsa-miR-759, hsa-miR-760, hsa-miR-761, hsa-miR-762, hsa-miR-764, hsa-miR-765, hsa-miR-766-3p, hsa-miR-766-5p, hsa-miR-767-5p, hsa-miR-769-3p, hsa-miR-769-5p, hsa-miR-7703, hsa-miR-7843-3p, hsa-miR-7843-5p, hsa-miR-7845-5p, hsa-miR-7847-3p, hsa-miR-7849-3p,
hsa-miR-7850-5p, hsa-miR-7852-3p, hsa-miR-7974, hsa-miR-7976, hsa-miR-7977, hsa-miR-802, hsa-miR-8052, hsa-miR-8053, hsa-miR-8054, hsa-miR-8055, hsa-miR-8056, hsa-miR-8063, hsa-miR-8064, hsa-miR-8068, hsa-miR-8070, hsa-miR-8071, hsa-miR-8072, hsa-miR-8073, hsa-miR-8077, hsa-miR-8079, hsa-miR-8081, hsa-miR-8082, hsa-miR-8083, hsa-miR-8084, hsa-miR-8085,
hsa-miR-8087, hsa-miR-8089, hsa-miR-8485, hsa-miR-873-3p, hsa-miR-873-5p, hsa-miR-875-3p, hsa-miR-876-5p, hsa-miR-877-3p, hsa-miR-885-3p, hsa-miR-887-3p, hsa-miR-887-5p, hsa-miR-889-3p, hsa-miR-889-5p, hsa-miR-890, hsa-miR-891a-3p, hsa-miR-891a-5p, hsa-miR-891b, hsa-miR-892b, hsa-miR-892c-3p, hsa-miR-892c-5p, hsa-miR-9-3p, hsa-miR-9-5p, hsa-miR-922, hsa-miR-92a-1-5p, hsa-miR-92a-2-5p,
hsa-miR-92a-3p, hsa-miR-92b-3p, hsa-miR-92b-5p, hsa-miR-93-5p, hsa-miR-934, hsa-miR-935, hsa-miR-936, hsa-miR-937-5p, hsa-miR-939-3p, hsa-miR-939-5p, hsa-miR-940, hsa-miR-942-3p, hsa-miR-942-5p, hsa-miR-943, hsa-miR-944, hsa-miR-95-5p, hsa-miR-96-5p, hsa-miR-98-3p, hsa-miR-98-5p, hsa-miR-99a-5p, hsa-miR-99b-3p, hsa-miR-99b-5p
